Organism: Mus musculus
Source: miEAA, miRTarBase mature

microRNAs (1):
mmu-miR-155-5p

microRNA set: Abhd16a
